GO term: sperm midpiece
Species: Sus scrofa
Database: Gene Ontology annotations
Description: The highly organized segment of the sperm flagellum which begins at the connecting piece and is characterized by the presence of 9 outer dense fibers (ODFs) that lie outside each of the 9 outer axonemal microtubule doublets and by a sheath of mitochondria that encloses the ODFs and the axoneme; the midpiece terminates about one-fourth of the way down the sperm flagellum at the annulus, which marks the beginning of the principal piece.
Identifier: GO:0097225
Parent terms: is a cellular anatomical structure; part of sperm flagellum
Child terms with annotated genes: sperm mitochondrial sheath (2)
Aspect: cellular component
Evidence codes: IBA biological aspect of ancestor; IEA electronic annotation; ISS sequence or structural similarity

Genes annotated directly (7):
- VDAC2 (voltage dependent anion channel 2): located in, ISS
- SPEF2 (sperm flagellar and cilia associated 2): is active in, IBA
- CFAP52 (cilia and flagella associated protein 52): is active in, IEA
- DEFB4A (defensin, beta 1): located in, ISS
- CD52 (CD52 molecule): is active in, IBA
- HYAL3 (hyaluronidase 3): located in, ISS
- LRRC46 (leucine rich repeat containing 46): is active in, IEA

Genes annotated directly: located in, IEA (42):
ACADS AKAP4 ATP1A4 CATSPER3 CATSPERE CCDC34 CCR6 CETN1 CETN2 CFAP58 CFAP65 CNBD2 DNAH17 DNAH7 DNAH8 DNAJB13 DNALI1 DRC4 ENKUR FSIP2 GK2 HSPD1 IFT172 IFT81 LYZL6
MROH2B NME8 PACRG PMFBP1 PTCHD3 RAP1A RHO SAXO1 SLC26A3 SPMIP6 SQSTM1 TBC1D21 TEKT2 TEKT3 TEKT4 VPS13A WDR19

Genes annotated directly: is active in, IBA | located in, IEA (6):
- ADGB (androglobin)
- CFAP69 (cilia and flagella associated protein 69)
- SPATA19 (spermatogenesis associated 19)
- TACR1 (tachykinin receptor 1)
- TACR2 (tachykinin receptor 2)
- TACR3 (tachykinin receptor 3)

Further genes annotated to more specific terms (1):
IRGC
